# PMC2739389__F3

Organism: Homo sapiens
Source: Harmonizome dataset PFOCR Pathway Figure Associations 2023
Set type: pathway

Malignant Melanoma in the 21st Century: The Emerging Molecular Landscape (Pathway Figure Optical Character Recognition, )

Genes (11):
APAF1, BAD, BAX, BCL2, BID, CAD, CASP3, CASP8, CASP9, FADD, FAS

Study: PMC2739389
Link: https://pfocr.wikipathways.org/figures/PMC2739389__F3.html
